Organism: Homo sapiens
Source: Orphanet rare diseases and associated genes

Associated genes (1):
- ESCO2 (establishment of sister chromatid cohesion N-acetyltransferase 2): disease-causing germline mutation(s), PMID:32977150

Disease: Juberg-Hayward syndrome
Juberg-Hayward syndrome is a polymalformative syndrome that associates multiple skeletal anomalies with microcephaly, facial dysmorphism, urogenital anomalies and intellectual deficit.
Identifier: ORPHA:2319
Parent terms: is a Orofacial clefting syndrome; is a Multiple congenital anomalies/dysmorphic syndrome without intellectual disability; is a Genetic multiple congenital anomalies/dysmorphic syndrome without intellectual disability
